Organism: Rattus norvegicus
Source: miEAA, SM2miR mature

microRNAs (10):
rno-let-7e-5p, rno-miR-127-3p, rno-miR-20b-5p, rno-miR-22-5p, rno-miR-338-3p, rno-miR-363-3p, rno-miR-365-3p, rno-miR-499-5p, rno-miR-539-5p, rno-miR-99a-5p

microRNA set: 17beta-estradiol (E2)
